GO term: potassium:chloride symporter activity
Species: Xenopus laevis
Database: Gene Ontology annotations
Description: Enables the transfer of a solute or solutes from one side of a membrane to the other according to the reaction: K+(out) + Cl-(out) = K+(in) + Cl-(in).
Identifier: GO:0015379
Parent terms: is a potassium ion transmembrane transporter activity; is a chloride:monoatomic cation symporter activity
Aspect: molecular function
Evidence codes: IEA electronic annotation

Genes annotated directly: enables, IEA (5):
slc12a4.L, slc12a4.S, slc12a5.L, slc12a5.S, slc12a6.S
